Organism: Homo sapiens
Source: Human Phenotype Ontology gene annotations

Genes with this phenotype in their diseases (6):
- APTX (aprataxin): coenzyme Q10 deficiency, primary, 1 (OMIM:607426, 1/1)
- COQ2 (coenzyme Q2, polyprenyltransferase): coenzyme Q10 deficiency, primary, 1 (OMIM:607426, 1/1)
- COQ4 (coenzyme Q4): neonatal encephalomyopathy-cardiomyopathy-respiratory distress syndrome (OMIM:616276, 5/5)
- COQ8A (coenzyme Q8A): autosomal recessive ataxia due to ubiquinone deficiency (OMIM:612016)
- COQ9 (coenzyme Q9): encephalopathy-hypertrophic cardiomyopathy-renal tubular disease syndrome (OMIM:614654, 1/1)
- PDSS2 (decaprenyl diphosphate synthase subunit 2): coenzyme Q10 deficiency, primary, 3 (OMIM:614652, 1/1)

Phenotype: Decreased level of coenzyme Q10 in skeletal muscle
Reduced amount of coenzyme Q10,a naturally occurring quinone, in skeletal muscle tissue.
Identifier: HP:0034369
Parent terms: is a Abnormal muscle tissue metabolite concentration
